regulation of morphogenesis of a branching structure (GO:0060688)
Homo sapiens, miEAA, GO Annotations indirect mature

microRNAs (58):
hsa-miR-1-3p, hsa-miR-125b-5p, hsa-miR-128-3p, hsa-miR-129-5p, hsa-miR-1295b-5p, hsa-miR-133a-5p, hsa-miR-140-3p, hsa-miR-1468-3p, hsa-miR-148b-3p, hsa-miR-153-3p, hsa-miR-186-5p, hsa-miR-190a-3p, hsa-miR-1912-3p, hsa-miR-19a-3p, hsa-miR-19b-1-5p, hsa-miR-19b-3p, hsa-miR-2116-5p, hsa-miR-22-5p, hsa-miR-302b-5p, hsa-miR-302d-5p, hsa-miR-3124-3p, hsa-miR-3129-3p, hsa-miR-329-3p, hsa-miR-33a-3p, hsa-miR-362-3p,
hsa-miR-3680-3p, hsa-miR-3941, hsa-miR-409-3p, hsa-miR-410-3p, hsa-miR-4255, hsa-miR-4282, hsa-miR-4304, hsa-miR-4307, hsa-miR-448, hsa-miR-4499, hsa-miR-450b-5p, hsa-miR-466, hsa-miR-4672, hsa-miR-4724-5p, hsa-miR-4789-3p, hsa-miR-499b-5p, hsa-miR-5011-5p, hsa-miR-507, hsa-miR-548aj-5p, hsa-miR-548an, hsa-miR-548aw, hsa-miR-548e-5p, hsa-miR-548f-5p, hsa-miR-548g-5p, hsa-miR-548x-5p,
hsa-miR-557, hsa-miR-5583-5p, hsa-miR-603, hsa-miR-7-5p, hsa-miR-8066, hsa-miR-8485, hsa-miR-9-5p, hsa-miR-96-5p
